Gene list: KEGG_HUNTINGTONS_DISEASE
Species: Homo sapiens
Database: MSigDB 2026.2.Hs, KEGG legacy pathways
Description: Huntington's disease. Huntington disease (HD) is an autosomal-dominant neurodegenerative disorder that primarily affects medium spiny striatal neurons (MSN). HD is caused by a CAG repeat expansion in the IT15 gene, which results in a long stretch of polyglutamine close to the amino-terminus of the HD protein huntingtin (Htt). Mutant Htt (mHtt) has effects both in the cytoplasm and in the nucleus. In the cytoplasm, full-length mHtt can interfere with BDNF vesicular transport on microtubules. This mutant protein also may lead to abnormal endocytosis and secretion in neurons, because normal Htt form a complex with the proteins Hip1, clathrin and AP2 that are involved in endocytosis. In addition, mHtt affects Ca2+ signaling by sensitizing InsP3R1 to activation by InsP3, stimulating NR2B/NR1 NMDAR activity, and destabilizing mitochondrial Ca2+ handling. As a result, stimulation of glutamate receptors leads to supranormal Ca2+ responses in HD MSN and mitochondrial Ca2+ overload. The mHtt translocates to the nucleus, where it forms intranuclear inclusions, though they are not primarily responsible for toxicity. Nuclear toxicity is believed to be caused by interference with gene transcription, leading to loss of transcription of neuroprotective molecules such as BDNF. While mHtt binds to p53 and upregulates levels of nuclear p53 as well as p53 transcriptional activity. Augmented p53 mediates mitochondrial dysfunction.
Exact source: hsa05016

Members (183):
AP2A1, AP2A2, AP2B1, AP2M1, AP2S1, APAF1, ATP5F1A, ATP5F1B, ATP5F1C, ATP5F1D, ATP5F1E, ATP5MC1, ATP5MC1P5, ATP5MC2, ATP5MC3, ATP5PB, ATP5PD, ATP5PF, ATP5PO, BAX, BBC3, BDNF, CASP3, CASP8, CASP9,
CLTA, CLTB, CLTC, CLTCL1, COX4I1, COX4I2, COX5A, COX5B, COX6A1, COX6A2, COX6B1, COX6B2, COX6C, COX6CP3, COX7A1, COX7A2, COX7A2L, COX7B, COX7B2, COX7C, COX8A, COX8C, COXFA4, COXFA4L2, CREB1,
CREB3, CREB3L1, CREB3L2, CREB3L3, CREB3L4, CREB5, CREBBP, CYC1, CYCS, DCTN1, DCTN2, DCTN4, DLG4, DNAH1, DNAH2, DNAH3, DNAI1, DNAI2, DNAL1, DNAL4, DNALI1, EP300, GNAQ, GPX1, GRIN1,
GRIN2B, GRM5, HAP1, HDAC1, HDAC2, HIP1, HTT, IFT57, ITPR1, MT-ATP6, MT-ATP8, MT-CO1, MT-CO2, MT-CO3, MT-CYB, NDUFA1, NDUFA10, NDUFA2, NDUFA3, NDUFA5, NDUFA6, NDUFA7, NDUFA8, NDUFA9, NDUFAB1,
NDUFB1, NDUFB10, NDUFB2, NDUFB3, NDUFB4, NDUFB5, NDUFB6, NDUFB7, NDUFB8, NDUFB9, NDUFC1, NDUFC2, NDUFS1, NDUFS2, NDUFS3, NDUFS4, NDUFS5, NDUFS6, NDUFS7, NDUFS8, NDUFV1, NDUFV2, NDUFV3, NRF1, PLCB1,
PLCB2, PLCB3, PLCB4, POLR2A, POLR2B, POLR2C, POLR2D, POLR2E, POLR2F, POLR2G, POLR2H, POLR2I, POLR2J, POLR2J2, POLR2J3, POLR2K, POLR2L, PPARG, PPARGC1A, PPID, RCOR1, REST, SDHA, SDHB, SDHC,
SDHCP5, SDHD, SIN3A, SLC25A31, SLC25A4, SLC25A5, SLC25A6, SOD1, SOD2, SP1, TAF4, TAF4B, TBP, TBPL1, TBPL2, TFAM, TGM2, TP53, UCP1, UQCR10, UQCR10P1, UQCR11, UQCRB, UQCRC1, UQCRC2,
UQCRFS1, UQCRH, UQCRHL, UQCRQ, VDAC1, VDAC2, VDAC2P5, VDAC3
